Relations of Homo sapiens STAP1 in curated interaction databases, through Pathway Commons

STAP1 interacts with AR (IntAct/BioGRID) [PMID 24728074]; ATG16L1 (BioGRID) [PMID 30196744]; CAPZA1 (BioGRID) [PMID 33961781]; CAPZA2 (BioGRID) [PMID 26186194, 33961781]; CAPZB (BioGRID) [PMID 26186194]; CCND3 (IntAct/BioGRID) [PMID 28514442, 33961781]; CD2AP (IntAct/BioGRID) [PMID 26186194, 28514442, 33961781]; CDK2 (HPRD) [PMID 14615539]; EGFR (BioGRID) [PMID 22973453]; ERBB2 (BioGRID) [PMID 22973453]; ERBB3 (BioGRID) [PMID 22973453]; ERBB4 (BioGRID) [PMID 22973453]; FANCA (IntAct) [PMID 31585087]; GAB1 (IntAct/BioGRID) [PMID 24728074]; GNB1 (IntAct) [PMID 31585087]; GRIPAP1 (IntAct/BioGRID) [PMID 32296183]; HSPD1 (IntAct) [PMID 31585087]; KIT (IntAct/BioGRID/HPRD) [PMID 10679268, 24728074]; MET (IntAct/BioGRID) [PMID 24728074]; PTK2B (HPRD) [PMID 10518561]; RETREG3 (IntAct/BioGRID) [PMID 25416956, 32296183]; RUVBL1 (HPRD) [PMID 14615539]; RUVBL2 (HPRD) [PMID 14615539]; SCPEP1 (BioGRID) [PMID 33961781]; SH3KBP1 (IntAct/BioGRID) [PMID 15090612, 21516116, 25416956, 26186194, 28514442, 33961781].
STAP1 interacts with SKP2 (HPRD) [PMID 14615539]; SULT1A1 (IntAct/BioGRID) [PMID 26186194, 28514442, 33961781]; TEC (HPRD) [PMID 10518561]; URI1 (IntAct/HPRD) [PMID 14615539, 15923622].
STAP1 is in a complex with CUL1 (CORUM) [PMID 14615539]; PFDN2 (CORUM) [PMID 14615539]; POLR2E (CORUM) [PMID 14615539]; RUVBL1 (CORUM) [PMID 14615539]; RUVBL2 (CORUM) [PMID 14615539]; SKP1 (CORUM) [PMID 14615539]; SKP2 (CORUM) [PMID 14615539]; URI1 (CORUM) [PMID 14615539].